dystonia 12
Xenopus tropicalis, Alliance of Genome Resources disease annotations

A dystonia that is characterized by asymmetric dystonia and parkinsonism with abrupt onset in young adulthood that has material basis in autosomal dominant inheritance of heterozygous mutation in the gene encoding the alpha-3 subunit of the N,K-ATPase (ATP1A3) on chromosome 19q13.

Identifier: DOID:0090056
Synonyms: DYT12; rapid-onset dystonia-parkinsonism; RDP; TASK-SPECIFIC MOVEMENT DISORDER
Parent terms: is a autosomal dominant disease; is a dystonia
Evidence codes: IEA electronic annotation

Associated genes (2):
- pla2g6 (phospholipase A2 group VI): implicated via orthology, IEA based on PLA2G6 (Hsa)
- atp1a3 (ATPase, Na+/K+ transporting, alpha 3 polypeptide): implicated via orthology, IEA based on ATP1A3 (Hsa), atp1a3b (Dre)
